Organism: Homo sapiens
Source: Human Phenotype Ontology gene annotations

Genes with this phenotype in their diseases (3):
- POLH (DNA polymerase eta): xeroderma pigmentosum variant type (OMIM:278750, 1/1)
- LRRC8C (leucine rich repeat containing 8 VRAC subunit C): telangiectasia, impaired intellectual development, microcephaly, metaphyseal dysplasia, eye abnormalities, and short stature (OMIM:621056, 2/2)
- PCNA (proliferating cell nuclear antigen): ataxia-telangiectasia-like disorder 2 (OMIM:615919, 4/4)

Phenotype: Cutaneous telangiectasia
Dilated blood vessels on the skin.
Identifier: HP:0034697
Parent terms: is a Telangiectasia
